Phenotype: oral leukoplakia
Species: Mus musculus
Database: Mouse Genome Informatics, Mammalian Phenotype annotations of single-gene genotypes
Description: white patchy lesions of the mucous membranes of the oral cavity; often considered a precancerous condition
Identifier: MP:0003751
Synonyms: oral leucoplakia
Parent terms: is a abnormal oral mucosa morphology

Genes whose perturbation gives this phenotype (2):
- Krt4 (keratin 4): Krt4<Bcc1>/Krt4<Bcc1> PMID:16858417; Krt4<Bcc1>/Krt4<+> PMID:16858417
- Trp53 (transformation related protein 53): Trp53<tm1.1Tldo>/Trp53<tm1.1Tldo> PMID:23770245
